Disease: aggressive periodontitis
Species: Xenopus laevis
Database: Alliance of Genome Resources disease annotations
Description: A periodontitis that is characterized by rapid attachment loss and bone destruction in the presence of little local factors such as dental plaque and dental calculus resulting in inflammation and a loss of periodontium.
Identifier: DOID:1474
Synonyms: circumpubertal periodontitis; early-onset periodontitis; JP; JPD; Juvenile Periodontitis; PPP
Parent terms: is a periodontitis
Child terms with annotated genes: aggressive periodontitis 1 (2)
Evidence codes: IEA electronic annotation

Associated genes (19):
- il6.L (interleukin 6 L homeolog): implicated via orthology, IEA based on IL6 (Hsa)
- il6.S (interleukin 6 S homeolog): implicated via orthology, IEA based on IL6 (Hsa)
- brinp3.S (bone morphogenetic protein/retinoic acid inducible neural-specific 3 S homeolog): marker via orthology, IEA based on BRINP3 (Hsa)
- ppia.S (peptidylprolyl isomerase A (cyclophilin A) S homeolog): marker via orthology, IEA based on PPIA (Hsa)
- ppia.L (peptidylprolyl isomerase A (cyclophilin A) L homeolog): marker via orthology, IEA based on PPIA (Hsa)
- crp.4.L (C-reactive protein, pentraxin-related, gene 4 L homeolog): marker via orthology, IEA based on CRP (Hsa)
- brinp3.L (bone morphogenetic protein/retinoic acid inducible neural-specific 3 L homeolog): marker via orthology, IEA based on BRINP3 (Hsa)
- il10.L (interleukin 10 L homeolog): marker via orthology, IEA based on IL10 (Hsa)
- ccr2.S (chemokine (C-C motif) receptor 2 S homeolog): implicated via orthology, IEA based on CCR2 (Hsa)
- ccr2.L (chemokine (C-C motif) receptor 2 L homeolog): implicated via orthology, IEA based on CCR2 (Hsa)
- col1a1.L (collagen, type I, alpha 1 L homeolog): implicated via orthology, IEA based on COL1A1 (Hsa)
- il1r2.L (interleukin 1 receptor type 2 L homeolog): marker via orthology, IEA based on IL1R2 (Hsa)
- crp.2.L (C-reactive protein, pentraxin-related, gene 2 L homeolog): marker via orthology, IEA based on CRP (Hsa)
- crp.L (C-reactive protein, pentraxin-related L homeolog): marker via orthology, IEA based on CRP (Hsa)
- crp.2.S (C-reactive protein, pentraxin-related, gene 2 S homeolog): marker via orthology, IEA based on CRP (Hsa)
- gstt1.L (glutathione S-transferase theta 1 L homeolog): implicated via orthology, IEA based on GSTT1 (Hsa)
- il10.S (interleukin 10 S homeolog): marker via orthology, IEA based on IL10 (Hsa)
- col1a1.S (collagen, type I, alpha 1 S homeolog): implicated via orthology, IEA based on COL1A1 (Hsa)
- gstm1.S (glutathione S-transferase mu 1 S homeolog): implicated via orthology, IEA based on GSTM1 (Hsa)

Further genes annotated to more specific terms (2):
- ctsc.L (cathepsin C L homeolog)
- ctsc.S (cathepsin C S homeolog)
